Gene list: Hepatitis C virus (isolate 6a33) putative NS5B protein
Species: Homo sapiens
Database: Enrichr library Virus-Host PPI P-HIPSTer 2020
Set type: human proteins that interact, or are predicted to interact, with a virus or viral protein
Resource: http://phipster.org/

Genes (16):
YWHAB, NPM1, YWHAE, TP53, YWHAQ, YWHAH, YWHAG, SFN, GRB2, ELAVL1, YWHAZ, H4C1, STAT3, STAT1, FN1, UBC
